Transcription factor: HOXA13 (homeobox A13)
Species: Homo sapiens
Database: ChEA3 tissue library, urinary
Content: genes co-expressed with the factor in samples of this tissue

Co-expressed genes (300):
MID1, DHX8, SRPK1, ACACA, BARHL2, POLR1B, NCAPD3, RADX, CDK12, CCSAP, UBE3C, SKP2, GATA6, SP9, LBX1, GEMIN4, LINC02693, DLX4, GBX1, NUP133, GATA4, SLFN11, DMRTA2, COG2, TICRR,
RPTOR, HEATR1, CDX2, JPH3, SLC35F1, EXO1, DARS2, ESPL1, ABCB10, PCDH19, SPEN, NKX2-5, RDM1, HOXD13, DIS3, MPI, GCN1, KPNB1, PARP1, AARS2, MCM10, TRIM9, NUP205, ERI2, ZNF507,
BMI1, ANAPC1, MSH3, DPF1, FANCI, SLIT2, BCOR, WDR3, TOP3A, LIG3, DPYSL5, EPOP, RP6-24A23.6, TASOR2, NKX2-8, POLR3A, CEP72, EXOC8, DCTN4, RIMS4, INTS14, UBE2O, EFTUD2, SNAP47, FOXB1,
DHFR, TAF5L, POLR1A, SPRTN, RNF40, PRPF8, PRKDC, NKRF, CDC25A, INTS7, ZBTB33, BLM, PAX3, FZD9, NLE1, CHD8, FRMPD4, NSF, BRSK2, TLX3, PHKA1, SMG8, PFAS, POLA1, NDC1,
SIX4, ISL2, IGF2BP1, IL17D, ZNF536, REEP2, FOXK2, IRS4, NAA15, HOXC13, HAND1, EDRF1, NEUROG2, ZNF543, CCDC140, MPP2, SUZ12, MYBBP1A, GTF3C1, LETM1, SLAIN1, XRCC3, ENAH, ZNF317, ADCY1,
HMX3, SIX1, HMX1, NPTX1, PRC1, KDM5C, SELENOI, NKX3-2, ZNF324, CERS1, DHX37, ZNF45, TIPIN, SF3B3, TRRAP, GRK6, GEMIN5, EN2, TP73, CKB, LHX2, NUP155, WRAP73, EDC3, SFXN1,
SMC1A, TARBP1, GLA, URB2, MTMR4, DHRS13, HTT, CNOT1, FEM1B, RFC5, MAPK8IP2, ZNF689, XPO5, SETD7, ZNF749, PITX3, RFX6, NF1, POLG, SCML1, SLC25A19, TAF5, HSPA14, ERCC6L, FIGNL1,
PTF1A, IREB2, NVL, BHLHE23, TARS2, KIF7, FAM199X, ZNF398, RCC1, NCAPH, DEPDC1, PRDM6, KLHL11, MCMBP, GNGT1, BIRC5, RRP7A, TAF2, DHX30, NT5C3B, UBA2, REPS1, RBM12, CDC6, PCSK6,
VPS33A, SCML2, ZFP64, ICMT, LRFN1, PCDH7, BTBD3, ZNF473, RASL10B, INTS2, SUV39H2, TRIP13, FASN, MNX1, HEATR6, MCM3, CCNF, XPO4, CENPI, ADCK2, CRKL, ANAPC7, ANKRD27, GPR180, TYSND1,
TCOF1, TRMT2B, GREB1L, MASTL, FAF1, TBXT, KIF11, ZNF282, DCP2, NOL11, OCRL, NOC2L, DCLRE1A, SPINK2, CDC27, C1QBP, PPARGC1B, HASPIN, BLTP2, ZNF805, NAA25, JMJD4, NCR3LG1, CMTR1, CHAF1A,
VGLL2, PDK3, PM20D2, KRTAP19-1, ZNF8-ERVK3-1, IDE, SLC30A10, SEC23IP, NCAPD2, WNT10B, ABCE1, RBM15, NUP58, TTF2, GNL3L, PUSL1, PSME4, UTP20, CCDC117, TMEM65, E2F2, CDKN2C, ENO1, RNGTT, RPRD1A,
RLIM, SMOC1, TRIM27, CTPS1, RNF138, COIL, ENTREP3, ABT1, MCM2, PAPOLA, MTMR1, ELOVL4, CCNT1, CEP85, PRMT2IP, FARP2, CKAP2, HIC2, KRR1, MCM7, LBR, CSE1L, LIN28B, KCNC1, ZBED4
